Set: H3K4me3 fibroblast of pedal digit skin hg19
Species: Homo sapiens
Database: Enrichr library ENCODE Histone Modifications 2015
Set type: genes marked by a histone modification in a cell type, from ChIP-seq
Resource: http://genome.ucsc.edu/ENCODE/downloads.html

Genes (2043):
A1BG, AADAT, ABCC3, ABCD2, ABCE1, ABCG4, ABHD1, ABHD14A, ABHD14A-ACY1, ABHD6, ACADL, ACCS, ACOX1, ACSL3, ACTC1, ACTL10, ACTR5, ACVRL1, ACY3, ADAM23, ADAMTS2, ADAMTS5, ADAMTS7, ADAMTS8, ADAT3,
ADCY9, ADGRA3, ADGRF3, ADGRG6, ADGRL1, ADGRV1, ADIPOR1, ADM2, ADORA2A-AS1, ADORA2B, ADPRH, ADRA1B, ADRA1D, AGBL4, AGFG1, AGMAT, AGPAT5, AGTR1, AHCYL2, AIFM2, AK4, AKAP8, ALDH16A1, ALDOC, ALKBH2,
ALKBH5, ALKBH7, AMER2, AMOT, ANKEF1, ANKMY1, ANKRD11, ANKRD13A, ANKRD18B, ANKRD27, ANKRD36BP2, ANKRD42, ANKRD45, ANKRD53, ANKS1A, ANKS1B, ANO3, ANOS1, ANTKMT, AOX1, AP1S3, AP5B1, APBB1, APBB3, APEH,
APLN, APOBEC3D, APOC1P1, APOM, APP, AQP5, AR, ARFGAP2, ARFGEF1, ARHGAP1, ARHGAP11A, ARHGAP11B, ARHGAP20, ARHGAP29, ARHGAP31, ARHGEF11, ARHGEF17, ARHGEF2, ARHGEF26-AS1, ARHGEF9, ARID1A, ARIH1, ARL6IP4, ARMC3, ARMC7,
ARMH1, ARNT2, ARPP19, ARRDC2, ARSD, ARSG, ART5, AS3MT, ASB16, ASPHD1, ASXL1, ASXL3, ATF7IP, ATF7IP2, ATOSA, ATP10D, ATP12A, ATP1B2, ATP23, ATP6AP2, ATP6V1B2, ATRAID, ATXN7, AUTS2, B3GAT2,
B3GNT7, B3GNT9, BAALC, BAALC-AS2, BACH2, BAG2, BAHD1, BAIAP2, BCAP29, BCL10, BCL2L1, BCL3, BCO2, BCR, BEAN1, BEND5, BICD1, BICRA, BID, BIRC3, BLMH, BMAL1, BMP2, BMP8A, BMPR2,
BMS1, BOC, BOD1L1, BOK, BPNT2, BPTF, BRME1, BRSK1, BRWD1, BTAF1, BTBD2, BTBD9, BYSL, C11orf91, C17orf107, C17orf75, C1orf216, C1orf35, C1orf53, C1orf74, C1QBP, C2CD4A, C4orf36, C5orf24, C6orf120,
C8orf48, C9orf163, CA12, CA13, CA2, CA8, CABCOCO1, CACFD1, CACNA2D1, CACNB3, CACNB4, CACYBP, CAMK2N1, CAMSAP1, CAP2, CAPN1, CAPS2, CARD10, CARF, CASP9, CASZ1, CBS, CBX3P2, CC2D2A, CCDC102B,
CCDC117, CCDC122, CCDC13, CCDC138, CCDC142, CCDC181, CCDC184, CCDC22, CCDC28A, CCDC28B, CCDC50, CCDC61, CCDC63, CCDC68, CCDC71, CCN3, CCNA1, CCNT1, CCSAP, CCZ1, CCZ1B, CD2AP, CD40, CD55, CDC14B,
CDC20B, CDC25A, CDC42BPG, CDH2, CDK11A, CDK11B, CDK13, CDK2AP1, CDK2AP2, CDK5R2, CDKL3, CDKN2B-AS1, CDNF, CDO1, CDON, CDR2, CDYL2, CENPO, CENPT, CEP112, CEP120, CEP170, CEP250, CEP41, CEP63,
CEP68, CEP97, CERCAM, CERS2, CERS5, CERT1, CFAP20DC, CFAP65, CFAP73, CFAP77, CFAP91, CFAP95, CFH, CGGBP1, CGN, CGREF1, CHCHD10, CHCHD6, CHD3, CHLSN, CHMP4C, CHMP6, CHORDC1, CHPF, CHRDL1,
CHRNA5, CHST7, CHSY1, CIART, CIDEA, CIDECP1, CIMIP2C, CITED1, CITED4, CKAP4, CLDN3, CLEC2B, CLMP, CLN5, CLSTN1, CLTCL1, CLXN, CMPK2, CMTM7, CMTM8, CMTR1, CNIH3, CNKSR2, CNN2, CNNM2,
CNOT2, CNOT9, CNPY3, CNR1, CNTN5, COL11A1, COL12A1, COL13A1, COL18A1, COL1A2, COL21A1, COL23A1, COL4A1, COL4A2, COL6A4P1, COL7A1, COL8A1, COLCA1, COLGALT2, COPA, COPS8, COQ6, COQ8B, CORO1A, CORO1B,
CORO2B, CORO7, CORO7-PAM16, COX10, COXFA4L3, CPE, CPEB1, CPEB2, CPED1, CPNE4, CPOX, CPT1C, CPXM2, CRAMP1, CREB3L1, CRIP3, CRLS1, CRY1, CRY2, CRYZ, CSAD, CSTB, CT62, CTBP1-DT, CTBP2,
CTC1, CTDNEP1, CTDSP2, CTDSPL2, CTNNA1, CTNNAL1, CTPS1, CTSF, CUL3, CXCL1, CXCL16, CXCL2, CXXC1, CYB561D2, CYB5R2, CYFIP1, CYLD, CYP46A1, CYRIB, CYTH1, CYYR1, DALRD3, DBF4, DCAF1, DCAF13,
DCAF6, DCLK1, DCLK2, DCLRE1A, DCPS, DDX1, DDX39B, DDX3X, DENND10P1, DGCR8, DHDH, DHFR2, DHRS4L1, DIAPH1, DICER1, DIP2A, DIPK2A, DIRAS3, DIS3, DIS3L, DIS3L2, DISC1, DISP3, DKK1, DLEC1,
DLEU1, DLG3, DLG4, DLGAP1-AS1, DLL4, DLX6, DNAAF19, DNAH10, DNAH12, DNAH14, DNAH8, DNAJB12, DNAJC6, DNAJC7, DNPH1, DOCK2, DOK7, DORIP1, DPY19L1, DPY19L2, DPY19L2P2, DPY19L2P4, DPY19L3, DPYSL2, DR1,
DRAM1, DRC9, DSCAM, DSE, DSP, DUSP19, DUT, DYNC1I1, DYNC2I2, DYNLT2B, DYRK1A, DZIP1, E2F2, E2F6, E2F8, EBLN3P, EBNA1BP2, ECI1, ECT2L, EDARADD, EEF1A2, EFCAB7, EFHD1, EFNA4, EFR3A,
EFS, EGFEM1P, EGLN3, EGR4, EIF1AX, EIF2S3, EIF3L, EIF4E1B, EIF4ENIF1, EIF5A, ELF4, ELL2, ELMOD1, ELOVL3, ELOVL5, ELOVL6, ELP1, EMB, EME2, EML5, EMP3, EMX2, EN1, ENDOG, ENKD1,
ENKUR, ENO1, ENO2, ENO4, ENOX1, ENPP5, EOGT, EOMES, EPB41L5, EPC2, EPHA2, EPHB4, EPM2A, EPSTI1, ERAP1, ERBB3, ERBIN, ERCC1, ERVK13-1, ESM1, ETNPPL, EWSR1, EXOSC6, EZR, F10,
FABP5P3, FADS2, FAHD2A, FAHD2B, FAIM, FAM117A, FAM117B, FAM120A2P, FAM161B, FAM171A1, FAM185A, FAM219B, FAM221A, FAM222A, FAM47E, FAM47E-STBD1, FAM76B, FAM89B, FAM91A1, FAN1, FANCE, FAS-AS1, FASTKD2, FAXC, FBN2,
FBXL13, FBXL15, FBXL19, FBXL22, FBXL8, FBXO11, FBXO16, FBXO25, FBXO30, FBXO43, FBXO45, FBXO47, FBXW7, FCSK, FDX1, FDXACB1, FER1L5, FEZ1, FGF2, FGF7, FGFR1, FHAD1, FHIP1A, FIBCD1, FILIP1,
FJX1, FLII, FLJ34208, FLJ35946, FLJ44511, FLT1, FLT3LG, FMC1, FMNL1, FMNL2, FMO4, FOCAD, FOXA1, FOXF2, FOXG1, FOXN2, FOXQ1, FRG1BP, FRMD5, FRMPD1, FRMPD4, FRRS1L, FST, FSTL3, FTCDNL1,
FTSJ3, FUT2BP, FXR1, FXR2, FYTTD1, FZD2, FZD5, FZD8, GADL1, GALNT6, GALNT7, GALT, GARIN5A, GARS1, GATAD1, GATAD2A, GBE1, GBP5, GCLC, GDPD5, GEMIN8P4, GEN1, GFRA2, GGTA1P, GIPR,
GJB2, GLDN, GLIDR, GLIPR1L1, GLRA2, GLRA3, GLRB, GLS2, GLT8D1, GLUD2, GLUL, GLYCTK, GMPR, GNG5, GNG8, GOLM2, GOLT1A, GPAT3, GPAT4, GPATCH1, GPHRB, GPN1, GPR107, GPR135, GPR150,
GPR160, GPR161, GPR173, GPR63, GPR75, GPR75-ASB3, GPRIN3, GPX7, GRAMD1B, GRB10, GRB14, GRIN2A, GRSF1, GSC, GSDMD, GSTM5, GSTO2, GSTP1, GTF2A1, GTF2H2C, GTF2H2C_2, GTF3C6, GTPBP3, GULP1, H1-10-AS1,
H1-3, H2AC13, H2AC14, H2AC15, H2AC20, H2BC12, H2BC14, H2BC15, H2BC18, H2BC26, H2BC6, H2BP1, H3C10, H3C11, H3C12, H3C2, H3C6, H3C7, H4C1, H4C2, H4C9, H6PD, HAPSTR1, HAR1B, HAS2,
HCN3, HDAC2, HDAC4, HDAC7, HECTD1, HECTD3, HECTD4, HECW2, HERC3, HERPUD1, HERPUD2, HEXA, HEXA-AS1, HEXB, HEXD, HEXIM1, HFM1, HIGD2A, HIP1R, HIPK1, HIPK3, HLA-L, HMCN1, HMSD, HNRNPA1L2,
HNRNPAB, HNRNPDL, HNRNPUL2, HNRNPUL2-BSCL2, HOXA13, HOXA4, HOXC13, HOXC8, HOXD11, HOXD13, HOXD9, HPDL, HS3ST3B1, HS6ST3, HSBP1, HSD11B2, HSD17B7, HSD17B7P2, HSD52, HSPA1L, HSPA7, HSPB2, HSPB2-C11orf52, HTR1E, HTR2A,
HTR7, HTRA2, HTT-AS, HYDIN, ICE1, ID3, IDI1, IFIH1, IFT172, IFT70B, IFT74, IGF2R, IGFBP2, IGFBP3, IGFBP6, IGSF3, IL12A, IL15, IL17D, IL4R, IL6R, ILDR2, IMPDH1, INA, ING1,
ING5, INPP1, INPP5E, INPP5J, INSYN2B, INTS8, IRAK3, IRF4, IRS1, IRS2, IRX3, ISG20, ISL1, ITGA3, ITGAV, ITGB3BP, ITGB5, ITPA, ITPR2, JADE1, JADE2, JARID2, JAZF1-AS1, JDP2, JHY,
JMY, JOSD2, JTB, KANK3, KAT2B, KAT6A, KAT6B, KBTBD11, KBTBD3, KCMF1, KCNAB2, KCNH6, KCNJ12, KCNK6, KCNMB4, KCNQ5, KCNS2, KCTD11, KCTD16, KCTD20, KDM4A, KDM4C, KDM5B, KHDRBS1, KHDRBS3,
KHNYN, KIAA0319L, KIAA0513, KIAA1614, KIAA1958, KIF13B, KIF18B, KIF1B, KIF6, KIF9-AS1, KLC4, KLF13, KLF3, KLHL32, KLHL34, KLHL35, KLRG2, KPNA3, KRCC1, KRIT1, L3HYPDH, LACC1, LAMC1, LAP3, LAPTM4B,
LARP1B, LATS1, LAYN, LCORL, LEMD2, LENG1, LENG8, LEPROTL1, LGALSL, LGR4, LHFPL1, LHFPL3, LHX4, LIF, LINC00028, LINC00240, LINC00265, LINC00466, LINC00472, LINC00482, LINC00574, LINC00954, LINC01138, LINC01465, LIPG,
LIX1L, LMCD1, LMNB1, LMNTD1, LMNTD2, LOC100128252, LOC100128338, LOC100128398, LOC100128822, LOC100129387, LOC100130451, LOC100130557, LOC100130950, LOC100131193, LOC100132352, LOC100133091, LOC100133315, LOC100134368, LOC100192378, LOC100286793, LOC100287216, LOC100287482, LOC100287944, LOC100288069, LOC100288432,
LOC100288974, LOC100289509, LOC100289561, LOC100293516, LOC100302401, LOC100499177, LOC100505678, LOC100505702, LOC100505738, LOC100505854, LOC100506033, LOC100506178, LOC100506207, LOC100506368, LOC100506394, LOC100506649, LOC100506686, LOC100506746, LOC100506757, LOC100506783, LOC100507032, LOC100507055, LOC100507217, LOC100507240, LOC100507401,
LOC100507462, LOC100507557, LOC100507589, LOC100630918, LOC100630923, LOC139201, LOC143666, LOC153684, LOC154761, LOC154872, LOC283050, LOC283194, LOC284385, LOC285074, LOC285501, LOC286002, LOC286059, LOC338799, LOC339874, LOC340544, LOC344967, LOC375196, LOC375295, LOC387723, LOC387895,
LOC388906, LOC389765, LOC400236, LOC400752, LOC400891, LOC401074, LOC401463, LOC401980, LOC402160, LOC439949, LOC439994, LOC440434, LOC440700, LOC442421, LOC494558, LOC595101, LOC643037, LOC643201, LOC643339, LOC643733, LOC645513, LOC646626, LOC647323, LOC728012, LOC728024,
LOC728084, LOC728392, LOC728554, LOC728819, LOC729234, LOC729678, LOC731223, LOC80054, LOC91149, LOC92249, LOC93622, LPIN2, LRCH3, LRFN2, LRIG3, LRP11, LRP12, LRP3, LRRC34, LRRC36, LRRC42, LRRC8C-DT, LRTOMT, LSM5, LTBP2,
LTBP3, LY6S-AS1, LYN, LYPD5, LYPD6B, LYRM4, LYSMD2, MACROD1, MADD, MAEA, MAFB, MAFK, MAIP1, MAML1, MAP1S, MAP2K6, MAP3K1, MAP3K15, MAP3K3, MAP3K6, MAP3K9, MAP4, MAP6, MAP7, MAPK1,
MAPK7, MAPKAPK5, MAPKAPK5-AS1, MARCHF4, MARCHF6, MARCHF8, MARK2P9, MARVELD2, MAST2, MAT2A, MATCAP2, MATN2, MATR3, MB21D2, MBD2, MBD3, MBD6, MBNL3, MCIDAS, MCM3AP-AS1, MCMBP, MCOLN3, MDGA1, ME1, MEAF6,
MED12L, MED24, MEGF9, MEIG1, MEIS3, MELK, MESP1, MESP2, METTL24, METTL5, METTL8, MEX3A, MFSD1, MGAT1, MGC12916, MGC14436, MIA3, MICAL1, MICOS13, MIDEAS, MIGA2, MIIP, MINAR1, MIOS, MIR1204,
MIR1245A, MIR1470, MIR152, MIR193A, MIR21, MIR212, MIR2682, MIR3124, MIR3165, MIR3188, MIR3197, MIR3613, MIR3651, MIR3656, MIR3661, MIR3665, MIR3678, MIR3936HG, MIR4258, MIR4449, MIR4453, MIR4469, MIR4505, MIR4634, MIR4638,
MIR4687, MIR4707, MIR4740, MIR4783, MIR4784, MIR484, MIR574, MIR638, MIR646HG, MIR663A, MIR760, MIR9-2, MIR92B, MIR99AHG, MIR99B, MIRLET7I, MIS18BP1, MIXL1, MLEC, MLF2, MLST8, MLXIPL, MN1, MND1, MNS1,
MNT, MOAP1, MOB2, MOGS, MPC2, MPV17L, MPZL1, MPZL3, MRAP2, MREG, MRI1, MROH8, MRPL28, MRPL4, MRPS12, MRRF, MRTFA, MSANTD2, MSH2, MSL1, MT1F, MT3, MTAP, MTARC1, MTARC2,
MTCL3, MTHFS, MTMR2, MTX1, MVD, MXI1, MYB, MYCBP2, MYEF2, MYL6B, MYNN, MYO18A, MYO1D, MYO5C, MYOF, MYORG, MYPN, MYRIP, MZT2B, N4BP2L1, NAALAD2, NALF1, NAP1L1, NAP1L4, NAPEPLD,
NBEA, NBPF1, NBPF3, NCAPD2, NCKAP5, NDFIP2, NECAB1, NECTIN3, NEFL, NEK8, NELFCD, NEMP2, NEURL3, NEUROD1, NEXN, NFATC2, NFATC4, NFE2L2, NFIA, NFKB1, NFU1, NHLRC1, NHS, NIBAN2, NICN1,
NICOL1, NIP7, NIPA1, NIPAL2, NIPAL4, NIPSNAP1, NKAPL, NKIRAS2, NKTR, NKX2-6, NKX6-1, NMB, NMD3, NME3, NME6, NMRAL2P, NMU, NNMT, NOCT, NOL4L, NONO, NOPCHAP1, NOS1AP, NOTCH2NLA, NOVA1,
NPAS3, NPC1, NPEPPS, NPHP3-AS1, NPL, NPR1, NPR3, NPRL2, NPY1R, NR2C2, NR2F2, NR2F6, NRARP, NRM, NRN1, NRROS, NSMAF, NSUN5P1, NT5DC1, NTN4, NTPCR, NTRK3, NUDT15, NUDT18, NUDT19,
NUGGC, NUP153, NUP160, NUP42, NUP62, NUPR1, NUS1, OBSL1, OCEL1, OCIAD2, OCRL, ODAD2, OGFR, ORAI1, ORC4, OTUB2, OTUD1, OTUD3, OTULIN, OXSM, OXSR1, OXT, P2RY2, P2RY6, PABPC3,
PACSIN2, PAGR1, PAIP1, PAK1, PAK2, PALS2, PAM, PAN3-AS1, PANK4, PANX2, PAQR5, PARP16, PARP9, PARVA, PASK, PATJ, PAX9, PAXIP1, PBX4, PBXIP1, PCBD1, PCDH17, PCDH9, PCDHA10, PCDHA13,
PCDHA3, PCDHB13, PCDHB14, PCDHB15, PCDHB9, PCDHGA1, PCDHGA10, PCDHGA3, PCDHGA4, PCDHGA7, PCDHGB2, PCDHGB3, PCDHGB4, PCDHGB5, PCDHGB7, PCDHGC5, PCNA-AS1, PCOLCE2, PCP4L1, PCYOX1, PDAP1, PDCD5, PDCD7, PDE1B, PDE3A,
PDE7A, PDGFB, PDIK1L, PDK1, PDPR, PDXDC1, PEF1, PELO, PELP1, PER3, PES1, PEX11G, PEX39, PEX7, PFDN4, PFKFB4, PFKM, PGAM1, PGGHG, PHLDA2, PHLDA3, PHPT1, PHTF1, PI4K2A, PIANP,
PIEZO1, PIGB, PIGS, PIGT, PIM3, PIP4K2B, PIP5K1B, PIP5KL1, PITPNC1, PITX1, PITX3, PJVK, PKIG, PKN3, PKP1, PLA2R1, PLAA, PLAC9, PLAGL1, PLAU, PLCB4, PLCXD3, PLD1, PLD6, PLEKHA2,
PLEKHG2, PLEKHH1, PLEKHO1, PLIN2, PLOD2, PLOD3, PLPP1, PLPP4, PLPPR1, PLXNA4, PLXNC1, PMS2P5, PNMA2, PNMT, PNPLA7, POC1A, POGK, POLG, POLR1G, POLR3GL, POM121, POU3F2, PPFIBP2, PPIL6, PPP1R12A,
PPP1R14A, PPP1R1B, PPP1R3G, PPP2CB, PPP2R5A, PPP3CC, PPP3R1, PPP6C, PPP6R3, PRDM1, PRDM10-DT, PRDM16, PRICKLE4, PRKAR1B, PRKCA, PRKCE, PRKCH, PRKD1, PRKG1, PROCA1, PROS1, PROSER2, PRPF31, PRPS2, PRPSAP1,
PRR14, PRR18, PRSS12, PRSS35, PSCA, PSEN2, PSG4, PSG5, PSMA4, PSMB2, PSMD1, PSMD13, PSMD14, PSMD8, PSTPIP2, PTBP2, PTGER3, PTGFRN, PTGR3, PTH2R, PTMA, PTPN11, PTPN21, PTPRD, PTPRZ1,
PTTG1, PUS7, PXT1, PYGO1, QDPR, QKI, QRFPR, QTMAN, RAB12, RAB13, RAB21, RAB27B, RAB39A, RAB3B, RAB3C, RAB3IL1, RAB40C, RAB43, RAD17, RAE1, RAET1K, RAI1, RALY, RANBP1, RANBP9,
RARA, RARRES1, RASA1, RASA2, RASEF, RASGRF2, RASL10B, RASL11B, RASSF10, RASSF2, RASSF4, RASSF5, RAVER2, RBKS, RBM12B, RBMS2, RBP7, RC3H2, RCBTB2, RCOR2, RDH14, RDH5, RERE, RESF1, REV3L,
RFC4, RFTN2, RFX7, RFX8, RGCC, RGMB, RGS17, RGS22, RHBG, RHEB, RHOB, RHOC, RHOV, RIBC1, RIMS1, RIMS2, RIN3, RIPPLY3, RITA1, RMND5A, RNF10, RNF103-CHMP3, RNF139, RNF146, RNF150,
RNF19B, RNF217-AS1, RNF38, RNF40, RNF43, RNF5P1, RNPS1, RNU6ATAC, RO60, ROBO2, ROR2, RORB, RPL15, RPL23AP53, RPL23AP82, RPL27A, RPP38, RPP38-DT, RPRD1A, RPRM, RPS10, RPS10-NUDT3, RPS19, RPS27L, RPS6KA2,
RPSA2, RSAD2, RSPO1, RSPO3, RTN1, RTN4IP1, RUBCNL, RUNDC1, RUNX1T1, RUNX2, RUNX3, RUSC1-AS1, RXFP1, RYBP, RYR3, S1PR3, SAMD14, SAMHD1, SAPCD2, SARM1, SCAMP2, SCAND3, SCCPDH, SCN4B, SCPEP1,
SCYL2, SCYL3, SDC1, SDHAF1, SDR42E1, SEC22C, SEC24B, SELENOH, SEMA5B, SENP1, SEPTIN7P9, SERPINB9P1, SERTAD4-AS1, SETD1B, SETD2, SETD7, SF1, SF3B4, SFRP4, SFT2D1, SGK3, SGMS2, SH2B1, SH3BGRL2, SH3GL2,
SH3GLB1, SH3RF3, SHFL, SHH, SHISA4, SHMT2, SHOX2, SHPRH, SHROOM1, SHROOM2, SIAH1, SIAH2, SIK3, SIMC1, SIRT1, SIRT7, SIX1, SIX3, SLAIN2, SLC12A2, SLC14A1, SLC16A10, SLC18B1, SLC19A3, SLC22A4,
SLC24A3, SLC25A51, SLC27A2, SLC29A1, SLC2A13, SLC2A4, SLC2A8, SLC33A2, SLC35E2B, SLC35F2, SLC35G2, SLC37A2, SLC38A3, SLC4A1AP, SLC5A3, SLC68A1, SLC6A4, SLC6A6, SLC71A2, SLC71A3P, SLC7A8, SLC8A3, SLC9A5, SLC9A8, SLCO3A1,
SLF2, SLITRK3, SLMAP, SLX4IP, SMAD2, SMAD3, SMG6, SMG7-AS1, SMIM13, SMIM19, SMIM43, SMO, SMURF2, SNAP23, SNAPC2, SNHG4, SNORA13, SNORA14B, SNORA16A, SNORA21, SNORA44, SNORA48, SNORA7A, SNORA80B, SNORA84,
SNORA9, SNORD104, SNORD18A, SNORD25, SNORD35B, SNORD38B, SNORD43, SNORD49B, SNORD54, SNORD55, SNORD60, SNORD61, SNORD68, SNORD74, SNORD95, SNPH, SNRPC, SNRPD3, SNTA1, SNTB1, SNTB2, SNX25, SNX27, SNX33, SOWAHA,
SOX11, SOX12, SP1, SP110, SP140L, SP3, SP9, SPACA5, SPATA33, SPATS2, SPCS1, SPDYA, SPMIP4, SPPL2A, SPRED1, SPRY1, SPTSSA, SPTSSB, SRD5A3, SS18L1, SS18L2, SSH2, SSR4, ST13, ST6GAL1,
ST6GAL2, ST6GALNAC2, ST6GALNAC3, ST7, ST7-AS1, ST8SIA4, ST8SIA5, STAG3L4, STAMBPL1, STARD13, STAT6, STBD1, STC2, STK11IP, STK25, STK3, STK35, STK38L, STON1, STON1-GTF2A1L, STPG2, STT3B, STUB1, STX10, STXBP5,
SUDS3, SUGT1P1, SUPT3H, SUPT7L, SUSD5, SUZ12P1, SV2C, SVEP1, SYCE2, SYN1, SYNDIG1, SYNE1, SYNM, SYPL1, SYPL2, SYT14, SYT2, SYT9, TAC1, TACR1, TADA2A, TAF4, TAF6, TAF9, TANGO6,
TARBP1, TARS2, TBC1D1, TBC1D14, TBC1D9B, TBCA, TBCK, TBX2, TBX6, TBXA2R, TCEA1, TCN2, TCP11L1, TDRP, TEAD4, TEK, TEKT4P2, TENT4B, TENT5B, TERF1, TESMIN, TET1, TFAP2E, TFPI2, TGFA,
TGFB3, TGFBI, TGFBR2, TGIF1, TGIF2-RAB5IF, TGM2, THAP7-AS1, THEM4, THEMIS2, TIFA, TIGD1, TIGD3, TIMM13, TIMM17B, TIMM8A, TIPARP-AS1, TLCD4-RWDD3, TLCD5, TLE2, TLK2, TLL1, TLX2, TMEFF1, TMEFF2, TMEM123,
TMEM130, TMEM131, TMEM132E-DT, TMEM138, TMEM151A, TMEM158, TMEM164, TMEM181, TMEM185B, TMEM186, TMEM192, TMEM201, TMEM221, TMEM25, TMEM272, TMEM42, TMEM45A, TMEM53, TMEM62, TMEM63A, TMEM74, TMEM91, TMT1A, TMTC2, TMTC4,
TMX4, TNFAIP8, TNFRSF10B, TNFRSF11B, TNFRSF14, TNK1, TNRC6B, TOB2P1, TOMM20L, TOMM6, TONSL, TOR1AIP1, TOR4A, TP53I3, TPD52, TPI1P2, TPK1, TPRA1, TRAF3IP2, TRAF3IP2-AS1, TRAF5, TRANK1, TRERF1, TRIM11, TRIM2,
TRIM28, TRIM47, TRIM6-TRIM34, TRMO, TRMT10B, TRMU, TRPC3, TRPC6, TSC22D3, TSGA10, TSHZ2, TSPAN10, TSPYL1, TSPYL3, TSTD2, TTBK2, TTC23L, TTC32, TTC9, TTLL11, TTLL3, TTLL6, TUBA4B, TUBGCP2, TUBGCP4,
TUBGCP6, TVP23B, TXLNA, TXLNB, TXNDC12, TYW1, TYW1B, UAP1L1, UBA6-DT, UBAC2, UBE2Q2, UBE2S, UBE2V2, UBLCP1, UBN1, UBN2, UBR5, UBXN2A, UBXN2B, UBXN8, UGT8, ULK1, UNC45A, UNC80, UNK,
UPF2, UPP1, URB1, USP10, USP34, USP53, UST, VDAC1, VIM, VIT, VPS36, VPS37C, VPS51, VRK2, VSTM5, VWA1, VWA3B, WASH2P, WASHC2EP, WBP1, WDR12, WDR17, WDR26, WDR33, WDR45,
WDR70, WHAMMP2, WIPF1, WNT5A, WSCD2, WWC2, WWC2-AS2, XAF1, XKR9, XRCC1, YAP1, YBX1, YIPF6, YJU2, YPEL2, YTHDF2, YWHAQ, YY1AP1, ZBBX, ZBED3, ZBTB20, ZBTB37, ZBTB44, ZBTB8B, ZC3H14,
ZC3H8, ZCCHC14, ZCCHC2, ZCWPW1, ZDBF2, ZDHHC14, ZDHHC18, ZDHHC21, ZFAND1, ZFAND3, ZFHX3, ZFP36L1, ZFP69, ZFR, ZFTA, ZFX, ZFYVE28, ZFYVE9, ZIC2, ZIK1, ZMAT1, ZMYND10, ZMYND12, ZMYND15, ZNF12,
ZNF16, ZNF177, ZNF2, ZNF200, ZNF239, ZNF252P, ZNF252P-AS1, ZNF264, ZNF286A, ZNF318, ZNF319, ZNF324, ZNF334, ZNF335, ZNF33B, ZNF354B, ZNF354C, ZNF395, ZNF414, ZNF417, ZNF428, ZNF446, ZNF491, ZNF510, ZNF544,
ZNF570, ZNF574, ZNF575, ZNF581, ZNF587, ZNF628, ZNF630, ZNF641, ZNF652, ZNF658, ZNF660, ZNF688, ZNF697, ZNF702P, ZNF711, ZNF717, ZNF740, ZNF763, ZNF771, ZNF775, ZNF777, ZNF783, ZNF784, ZNF787, ZNF792,
ZNF793, ZNF815P, ZNF829, ZNF836, ZNF84, ZNF862, ZNF879, ZNF890P, ZNG1B, ZNHIT1, ZNRF2P1, ZNRF2P2, ZSCAN16, ZSWIM2, ZSWIM6, ZSWIM7, ZXDA, ZYG11A
